# PMC5471068 F2

Organism: Homo sapiens
Source: Enrichr library PFOCR Pathways 2023
Set type: genes read from a pathway figure of a published paper
Resource: https://pfocr.wikipathways.org/

Genes (9):
EPOR MTOR MYC JAK2 MDM2 RAC1 STAT3 SMAD3 SMAD7

Study: PMC5471068
